Gene list: PMC5233812-mmc1.xls-4-stage down-Gene
Species: Homo sapiens
Database: Enrichr library Rummagene signatures
Study: PMC5233812
Set type: gene sets mined from supplementary tables of open-access papers
Resource: https://rummagene.com/

Labelled down (187):
ATP1A1 SAT2 KRT7 NDUFS4 ACSM3 FAHD1 DPYS GM2A ATP6V1F ACSM2A GLDC COX4I1 AIFM1 ATP6V1G1 SDHA PKLR UQCRC2 PIPOX MGAM CA12 UGT2B10 SUCLG1 AKR7A3 UQCRB ALAD
SELENBP1 PSAT1 ALDOB LDHB ATP1B1 AGMAT SPTBN2 UMOD CDH16 GRHPR SLC36A2 MYH10 NDUFS1 HSD17B14 PCCB FABP1 LRP2 AHCY COX6C FBP1 UGT2B7 COX7C IVD SORD ACSS3
NPC2 HSDL2 PAH SUOX AUH AKR7L ACAA1 CUBN ADH1B CYP4A11 PDHB ACO2 UGT2B4 AMT NDUFAB1 UGT2B17 DECR1 ACADM F9 PDZK1 ACSM2B VIL1 MSRA ADH1C ACSF2
UGT2B28 PSMB5 PEPD EPCAM GLYAT SLC4A4 PC ACADSB MCCC2 ECHS1 NDUFA2 GCSH EPHX2 CA2 ATP6V0A1 ABAT HMGCS2 SLC12A1 AKR7A2 SUCLA2 BPHL FHIT PCK1 HADH NNT
DLST L2HGDH AGXT2 DBT GPX3 GGT5 ACAT1 HMGCL PCCA TST ETFA SDHB ECI2 ANPEP MME SLC27A2 NDUFV1 MCCC1 USH1C COX5A PRDX3 UGT2B15 NAT8 ACAD8 ASS1
ACOT2 ATP6V1B2 ALDH1L1 NAT8B CYCS ABCB1 ALDH6A1 ECI1 ALDH4A1 UGT2B11 PBLD ATP6V1B1 NDUFA9 ACOT1 MT1X NDUFB4 SUCLG2 CTSH ALDH5A1 HSD11B2 CRYAA HIBADH SLC25A20 ADH1A SMIM24
COX7A2 IDH2 NDUFB10 ECHDC3 DMGDH PRODH2 CKB DAO HINT2 AIF1L TKFC NHERF1 GATM PDHA1 MTARC2 HPD NDUFB7 MT2A COX7A2P2 HDHD3 ETFB UQCRC1 DPEP1 CYP4A22 GCDH
DCXR ACY1 TUFM BDH2 QPRT PDZK1P1 SLC25A5 CRAT CALB1 XPNPEP2 NDUFA13 NDUFA6
